cellular homeostasis
Homo sapiens, Harmonizome dataset GO Biological Process Annotations 2015

Any process involved in the maintenance of an internal steady state at the level of the cell. (Gene Ontology, GO_0019725)

Link: http://amigo.geneontology.org/amigo/term/GO:0019725
Set type: biological process

Genes (602):
AACS, ABCA12, ABCB6, ABCB7, ABCC2, ABCG2, ABL1, ABL2, ACO1, ADCYAP1, ADD1, ADM, ADRA1A, AGT, AGTR1, AGTR2, AIFM1, AIFM3, ALAS2, ALDOA, ANK2, ANXA7, APC, APEX1, APLP2,
APOC3, APOE, APP, AQP1, AQP10, AQP11, AQP2, AQP3, AQP4, AQP5, AQP6, AQP7, AQP8, AQP9, ARF1, ATOX1, ATP13A4, ATP1A1, ATP1A2, ATP1A3, ATP1A4, ATP1B1, ATP1B2, ATP1B3, ATP2A1,
ATP2A2, ATP2B2, ATP2B4, ATP2C1, ATP5F1B, ATP6AP1, ATP6V0A1, ATP6V0A2, ATP6V0A4, ATP6V0B, ATP6V0C, ATP6V0D1, ATP6V0D2, ATP6V0E1, ATP6V0E2, ATP6V1A, ATP6V1B1, ATP6V1B2, ATP6V1C1, ATP6V1C2, ATP6V1D, ATP6V1E1, ATP6V1E2, ATP6V1F, ATP6V1G1,
ATP6V1G2, ATP6V1G3, ATP6V1H, ATP7A, ATP7B, AVP, AVPR1A, AVPR1B, BAK1, BAX, BCAP31, BCL2, BDKRB1, BDKRB2, BMP6, C1QTNF1, C1QTNF3, C3AR1, C5, C5AR1, C7, CA2, CACNA1A, CACNA1C, CACNA1F,
CACNB4, CALB1, CALB2, CALCA, CALCB, CALR, CAMK2D, CAPN3, CARTPT, CASR, CAV1, CAV3, CCDC22, CCKAR, CCKBR, CCL1, CCL11, CCL13, CCL14, CCL15, CCL19, CCL2, CCL21, CCL23, CCL28,
CCL3, CCL5, CCL7, CCL8, CCR1, CCR10, CCR2, CCR3, CCR4, CCR5, CCR6, CCR7, CCR8, CCR9, CD24, CD38, CD40, CD52, CD55, CDH23, CFL2, CFTR, CHERP, CHMP2B, CHP1,
CHRM2, CHRNA1, CHRNA10, CHRNA9, CKB, CLCN3, CLCN6, CLDN16, CLIC4, CLN3, CLN5, CLN6, CLNS1A, CMA1, CNGB1, CP, CPB2, CRHR1, CSRP3, CUL5, CXCL12, CXCL13, CXCR2, CXCR3, CXCR4,
CYBA, CYBRD1, CYP7A1, CYSLTR1, DDIT3, DEDD2, DGAT2, DISC1, DLD, DLG4, DMD, DMPK, DNA2, DNAJC10, DNAJC16, DRD1, DRD2, DRD3, DRD4, DRD5, E2F4, EDN1, EDN2, EDN3, EDNRA,
EDNRB, EGLN2, ELANE, ENPP1, EPHX2, ERFE, ERN1, ERO1A, ERO1B, ERP44, ESR1, F2, F2R, F2RL1, FASLG, FEN1, FGF2, FGF23, FGGY, FIS1, FITM2, FKBP1A, FKBP1B, FLVCR1, FOXA3,
FOXO1, FTH1, FTHL17, FTL, FTMT, FXN, FXYD1, GAA, GALR1, GALR2, GAS6, GATA4, GCK, GCKR, GCLC, GCM2, GDF2, GHRL, GIPR, GJA1, GJB6, GLP1R, GLRX, GLRX2, GLRX3,
GLRX5, GNA13, GNA15, GNAT2, GNB1, GNG3, GPER1, GPR12, GPR3, GPR6, GPX1, GRIK2, GRIK5, GRIN1, GRINA, GRM1, GRXCR1, GSR, GTF2I, HAAO, HAMP, HCRT, HEPH, HERPUD1, HEXB,
HFE, HIF1A, HK1, HK2, HK3, HKDC1, HMOX1, HMOX2, HPX, HRC, HRH3, HRH4, HTR2A, HTR2B, HTR2C, IBTK, ICAM1, IDE, IL2, IL6, IMMT, INPP4B, IREB2, IRS2, ITGB1,
ITPR1, ITPR3, JAK2, JPH1, JPH2, JPH3, JPH4, KCNA5, KCNJ11, KCNJ2, KCNK3, KCNMA1, KCNN4, KEL, KNG1, KRIT1, LARGE1, LARGE2, LCK, LCN2, LGALS1, LIG1, LPAR1, LPAR2, LPAR3,
LRP6, LRRC8A, LTF, MAFG, MCHR1, MCL1, MCOLN1, MCU, MCUB, MCUR1, MELTF, MICU1, MICU2, MIEN1, MIP, MSTN, MT1X, MT2A, MT3, MT4, MTM1, MUC17, MYC, NDFIP1, NEDD4L,
NELL2, NEUROD1, NHERF1, NMB, NME8, NME9, NMUR2, NNT, NOL3, NOX1, NOX4, NPFF, NPTN, NPTX1, NPY2R, NUBP1, OPRL1, ORMDL3, OXT, OXTR, P2RX7, P2RY1, P2RY2, P2RY4, P4HB,
PAX2, PAX6, PCK2, PCNA, PDE6A, PDE6B, PDGFRA, PDIA2, PDIA3, PDIA4, PDIA5, PDIA6, PDILT, PDK3, PFKM, PIK3CB, PIK3CG, PIK3R1, PIK3R2, PKD1, PKD2, PKHD1, PLA2G6, PLCE1, PLCG2,
PLG, PLN, PML, POLA1, POLA2, POLD1, POLD2, POLD3, POLD4, POLE, POLE2, PPARGC1A, PPP3CA, PPT1, PRDX4, PRIM1, PRIM2, PRKACA, PRKCA, PRKCB, PRKCE, PRKN, PRNP, PROK2, PSEN1,
PSEN2, PTGER3, PTGES2, PTH, PTH1R, PTK2B, PTPRC, PVALB, QSOX1, QSOX2, RAB20, RAB38, RAB39A, RAB7A, RACK1, RAP1GDS1, RFC1, RFC2, RFC3, RFC4, RFC5, RGN, RHAG, RHCG, RHOT1,
RHOT2, RIC3, RMDN3, RPA1, RPA2, RPA3, RXFP3, RYR1, RYR2, RYR3, S1PR1, S1PR3, S1PR4, SAA1, SCARA5, SCO1, SCO2, SELENOH, SELENOS, SELENOT, SELENOV, SELENOW, SERPINF1, SGCZ, SH3BGRL3,
SHANK3, SIN3A, SIRT1, SLAMF8, SLC11A1, SLC11A2, SLC12A2, SLC12A4, SLC12A5, SLC12A7, SLC22A12, SLC22A17, SLC24A2, SLC24A4, SLC25A27, SLC26A3, SLC26A6, SLC29A1, SLC30A1, SLC30A5, SLC30A8, SLC31A1, SLC31A2, SLC34A2, SLC34A3,
SLC35G1, SLC39A13, SLC39A14, SLC39A4, SLC39A6, SLC40A1, SLC46A1, SLC4A1, SLC4A10, SLC4A11, SLC4A2, SLC4A3, SLC4A4, SLC4A5, SLC4A7, SLC4A8, SLC4A9, SLC6A12, SLC8A1, SLC8A3, SLC8B1, SLC9A1, SLC9A8, SMDT1, SOD1,
SOX4, SRF, STAR, STC1, STC2, STEAP3, STIM2, STOML2, SV2A, SYPL2, TAC1, TACR1, TBXA2R, TBXAS1, TCIRG1, TESMIN, TF, TFAP2B, TFR2, TFRC, TGFB1, TGM2, TH, TJP1, TMBIM6,
TMEM165, TMEM64, TMPRSS3, TMX1, TMX2, TMX3, TMX4, TNNI3, TNS2, TPCN2, TPT1, TRDN, TRPC1, TRPC4, TRPC5, TRPC6, TRPC7, TRPM1, TRPM7, TRPM8, TRPV4, TRPV5, TTPA, TUSC3, TXN,
TXN2, TXNDC11, TXNDC12, TXNDC15, TXNDC16, TXNDC2, TXNDC5, TXNDC8, TXNDC9, TXNL1, TXNRD1, TXNRD2, TXNRD3, TYRO3, UCP2, UTS2, UTS2R, VAPB, VCAM1, VDR, WDTC1, WFS1, XBP1, XCL1, XCR1,
XK, ZNF236
